# Biomineral Tissue Development (GO:0031214)

Organism: Homo sapiens
Source: Enrichr library GO Biological Process 2026
Set type: genes annotated to a Gene Ontology biological process
Resource: http://www.geneontology.org/

Genes (12):
AMELX, CEMP1, COL1A1, DDR2, FAM20A, FAM20C, MEPE, NT5E, OC90, OTOL1, OTOP1, TSPEAR
